Set: t12
Species: Homo sapiens
Database: Harmonizome dataset GeneRIF Biological Term Annotations
Set type: biological term
Association: gene-biological term associations from literature-supported statements describing functions of genes
Measurement: association by literature curation

Genes (7):
- CD40 (CD40 molecule)
- IRS1 (insulin receptor substrate 1)
- MAPK1 (mitogen-activated protein kinase 1)
- MYH10 (myosin heavy chain 10)
- MYH9 (myosin heavy chain 9)
- TP53 (tumor protein p53)
- TTK (TTK protein kinase)
